# Histiocytoma

Organism: Homo sapiens
Source: Harmonizome dataset DISEASES Text-mining Gene-Disease Association Evidence Scores 2025
Set type: disease
Association: gene-disease associations from automated text-mining of biomedical literature
Measurement: association by text-mining

A neoplasm consisting of histiocytes. Forms include BENIGN FIBROUS HISTIOCYTOMA; and MALIGNANT FIBROUS HISTIOCYTOMA (MeSH) (Experimental Factor Ontology, EFO_0005561)

Genes (236):
CD34 EWSR1 CD68 CD99 CD99L2 AK5 SOX10 ALK CREB1 CALD1 MME FUS CD1A CD1E CD1B PECAM1 CREM CD1C NAB2 PDGFB CD1D MITF ATF1 CD163 KIT
STAT6 SERPINA3 MYOG TLE1 SMARCB1 ENO2 TP53 CREB3L2 COL1A1 KRT5 NTRK3 USP6 SSX2 CREB3L1 SERPINA1 S100A9 MUC4 ZNF444 WT1 SSX1 CD207 MYOD1 SYP BCL2 CR1
CCNB3 ETV6 KRT7 BRAF MDM2 NF1 CR2 KRT20 TFE3 CDKN2A HAVCR1 PGM1 ANO1 SPECC1L TNFRSF8 PLEKHH2 NR4A3 ITGAD SS18 NUTM1 MMP11 CALB2 LAMTOR1 SSX4B EML4
SSX4 APOD TP63 DUX4 PTPRC PRAME S100A6 GFAP CRTC1 PATZ1 B3GAT1 PPFIBP1 PRDM10 NCAM1 PLAG1 DCTN1 CAMTA1 ROS1 TYR CTNNB1 CLTC TPM3 PDPN PDGFRB NFATC2
RRBP1 NGFR CDK4 NTRK1 NRAS F13A1 TPM4 NKX2-2 PDGFRA ETV4 ITGB2 ETV1 PAX8 CCND1 TANC2 RANBP2 NCOA2 HRAS SATB2 TERT WWTR1 NES KRT8 KIRREL1 SEC62
TFCP2 CEACAM5 FSCN1 CDH1 CD4 PBX3 PAX3 STRN FOSB MMP23B KIF5B FLI1 KNSTRN PRKCD PXDN PXDNL CD8A FGFR2 MYH9 RET CD79A PAX7 COL6A3 SEC31A CD63
ASPSCR1 KRT19 BEND2 SLC44A1 SDC1 EGFR MB GPR68 UCHL1 PGR MYC PIK3CA KRAS PRKAR1A FN1 ZBED8L YAP1 MT1E FGFR1 FOXO1 CD74 SPN KRT14 PMEL FAT1
IRF2BP2 TGFB1 PRKCB HMBOX1 PTGER4 LRRFIP2 SSX2B CREB3L4 AIF1 PAX5 HMGA2 CD248 AKT1 MTOR ESR1 MSR1 ITGAX RREB1 SMARCA4 ZC3H7B ERBB2 ERG PRKCA MLANA FGF2
NKX2-1 MMP21 KLF17 PRKAR2A CD274 PTEN TRIM11 FGFR3 SLC2A1 LHFPL6 IL2 CTSK MMP1 FGF23 CD5 TNF KRT15 CD44 CHGA VIM CTHRC1 PBX1 SQSTM1 NF2 PTCH1
LGR6 SOX9 IL6 CRP MYH14 IFNG SRY FUT4 ABL1 PCNA OLIG2
